Organism: Homo sapiens
Source: Harmonizome dataset NURSA Protein Complexes
Set type: protein complex
Association: protein-protein complex associations by identification of protein in complex recovered using IP-MS
Measurement: protein complex by immuno-precipitation followed by mass spectrometry

Genes (46):
TUBA3E, PIH1D2, TUBB, PARP1, HSPA6, DLST, CCAR2, TCOF1, AP2B1, ROCK2, HSP90AB1, HNRNPK, WASHC2A, DCD, PCDH15, WASHC5, DDX39A, TUBB4B, RPL11, HSPA8, NUCLEOLIN, TOP2A, TUBB2A, UBQLN1, HSPB1,
LMNA, HSPA2, FLNA, EEF1D, DSP, EEF1G, CPD, LGALS3, MAP4K4, WDR91, HSPA5, ACTG1, HSPA1B, EEF1A2, RPS4X, TP53BP1, HSP90AA1, NEURL4, RPL10A, B3GLCT, POLR1G

Set: BL6059 (WDR91)
